Organism: Homo sapiens
Source: ChEA3 tissue library, innate immunity
Content: genes co-expressed with the factor in samples of this tissue

Co-expressed genes (300):
TM9SF2, PARP4, PLCL2, LRRC8D, PPP1R3D, MAPK14, MOB1A, RGS18, ANKRD13A, IKZF1, NCKAP1L, SPG11, MAT2B, IDE, CEP120, SNX14, TRGJP2, ACAP2, MBNL1, BNIP2, TGFBR2, LCP1, FAM217B, CMTM6, SEC23B,
AFF1, ATP23, ELF1, CREBL2, PGM2, MAP3K1, SDHD, TRAPPC11, ATP10D, LYPLA1, EFCAB14, DOCK8, CEP350, TMLHE, GMCL1, UHMK1, PIGN, NEK7, MYL12A, ATP11B, COPB1, IQGAP1, NSL1, GRK3, NCOA4,
DNAJC13, TRUB1, LPCAT2, PTBP3, SLC10A7, CD46, MAPKAPK3, VAMP7, BLTP2, AP5M1, RIC1, DOCK11, UBE2W, YPEL2, VPS54, FAABTP, RHOT1, ARL6IP5, PTPRC, SETX, TMX1, FBXO9, ERAP1, SEPSECS, NSF,
MBNL2, CTD-2021K4.1, INVS, ZDHHC7, CTD-2165H16.3, ARRB1, ADCY7, ARFGEF2, TRAPPC8, NECAP2, CNOT1, OSTF1, SLC71A2, HACD2, IL13RA1, AKAP10, ARHGEF6, HPS5, BTK, GPD2, XRN2, CNOT6L, ZBTB33, PRDX3, MTPN,
UBR2, CHTF8, HAUS1, DOCK2, INTS8, TMED10P2, MTMR6, CEP192, RP11-618I10.1, PIK3CG, SAMHD1, SYK, PIGS, FLI1, ASB7, RBL1, CSF2RB, MR1, ZNF805, LNPEP, ADPGK, HVCN1, MAP3K3, RBL2, CRYBG1,
KDM5A, KCNE3, WIPF1, OTULINL, FPGT, ZNF849P, ZNF736, TRMT1L, FOXN2, SMCR8, GDI2, ENOX2, SNX18, CPED1, CARD6, WAPL, GALNT7, TCN1, ESYT1, TCP11L1, WASHC4, NAGA, ATE1, DPYD, PIGCP1,
GNS, MLH1, PLEKHA2, HPS3, HSD17B11, BOLA1, ITPR2, KCTD20, PIK3R4, CAPN1, RIMBP3, TPP2, C5orf22, RAB11FIP1, OSBPL11, TBC1D2B, DCLRE1A, SLC35A1, DCP2, F11R, WDR7, IQGAP2, SMG8, MANEA, EPOR,
ACSS2, CPOX, STK38, ATR, SRBD1, TXNIP, EMB, MYCBP, H6PD, ERI2, BIRC6, GIT2, ABHD3, TMEM164, SGK3, LBR, FMC1-LUC7L2, MAP3K5, ATL3, STK17B, TOR1AIP1, PRKD3, BMP2K, ARHGAP18, IPCEF1,
PRIMPOL, TUBGCP3, ARF3, SACM1L, RNF169, SUSD1, MRPL16, RMI1, PRPS1, SLFN11, PRORP, BIN2, ADAT1, ZNF124, ZSCAN16, CYP2T1P, SLC30A6, TRAM1, MAN2A1, DISC1, XPNPEP1, COMMD8, GHITM, FAM90A1, TRIM34,
CCNDBP1, FANCB, AQR, KHNYN, TMED8, SPATA31H1, CTDSP2, SLC44A1, DENND1B, BORA, SASH3, CCNG1, ASB13, CPPED1, NCOA3, RPL21P136, NIN, COPB2, STAT5B, CNOT8, RBBP9, ALPK1, AK2, SELPLG, EIF2AK4,
TK2, FBXL5, FRAT2, BAG4, MIS18BP1, WASHC5, PAFAH2, ITCH, DMXL1, SLC34A1, RP11-177C12.1, ABCB10, PRRG4, NHLRC4, RP11-598P20.3, KYAT3, GPD1L, PPA2, MMADHC, BLTP3B, RASSF3, TTC7A, TMEM71, RAD51AP1, MBOAT1,
RNPEP, VMA22, NUP98, STAT6, GMPR2, MTM1, RP11-463D19.2, CTSC, BTN3A3, JADE2, SIGLEC26P, MNDA, ARSB, TRAPPC10, PTPA, IFT70B, CIAO2A, AHR, SRGN, UFL1, PIK3CD, BLTP3A, MICB, MCMBP, DERA

Transcription factor: ZNF792 (zinc finger protein 792)
